F30H5.3
Caenorhabditis elegans, WormEnrichr library PPI Hubs BioGRID 2018

Set type: interaction partners of the named gene

Genes (9):
- abu-10 (Activated in Blocked Unfolded protein response)
- abu-14 (Activated in Blocked Unfolded protein response)
- abu-15 (Activated in Blocked Unfolded protein response)
- ascc-1 (K Homology domain-containing protein)
- ces-1 (C2H2-type domain-containing protein)
- crim-1 (Cysteine-rich motor neuron 1 protein;Cysteine-rich motor neuron 1 protein-like)
- daf-4 (Cell surface receptor daf-4;Serine/threonine-protein kinase receptor;receptor protein serine/threonine kinase)
- Y65B4A.7 (LIM zinc-binding domain-containing protein)
- zyg-8 (Serine/threonine-protein kinase zyg-8)
